# positive regulation of distal tip cell migration

Organism: Caenorhabditis elegans
Source: Gene Ontology annotations
Aspect: biological process
Evidence codes: IGI genetic interaction; IMP mutant phenotype

Any process that activates or increases the frequency, rate or extent of distal tip cell migration.

Genes annotated directly (14):
- hlh-2 (Helix-loop-helix protein hlh-2): involved in, IMP PMID:25982859
- hlh-12 (Helix-loop-helix protein hlh-12): involved in, IMP PMID:25982859
- gsk-3 (Glycogen synthase kinase-3): involved in, IMP PMID:20126385
- ced-12 (Cell death abnormality protein 12): involved in, IGI with ced-5 PMID:20126385
- ced-7 (ABC transporter ced-7;ABC transporter domain-containing protein): involved in, IGI with mom-5 PMID:20126385
- ced-2 (Cell death abnormality protein 2;SH3 domain-containing protein): involved in, IMP PMID:20126385
- mom-5 (Protein mom-5): involved in, IGI with ced-5 PMID:20126385; IGI with ced-6 PMID:20126385; IGI with ced-7 PMID:20126385; IGI with ced-10 PMID:20126385; 2 more
- ina-1 (Integrin alpha ina-1): involved in, IMP PMID:17606640
- ced-1 (Cell death abnormality protein 1): involved in, IGI with mom-5 PMID:20126385; IGI with ced-5 PMID:20126385; IMP PMID:20126385
- rig-6 (Contactin rig-6): involved in, IMP PMID:23123963
- ced-10 (Ras-related protein ced-10): involved in, IGI with mom-5 PMID:20126385; IMP PMID:20126385
- bar-1 (Beta-catenin/armadillo-related protein 1): involved in, IMP PMID:20126385
- ced-6 (Cell death protein 6): involved in, IGI with mom-5 PMID:20126385
- egl-20 (Protein Wnt): involved in, IMP PMID:20126385

Identifier: GO:1903356
Synonyms: up regulation of distal tip cell migration; up-regulation of distal tip cell migration; upregulation of distal tip cell migration
Parent terms: is a positive regulation of cell migration; is a regulation of distal tip cell migration
Regulates: positively regulates distal tip cell migration
